Organism: Mus musculus
Source: Gene Ontology annotations
Aspect: biological process
Evidence codes: IBA biological aspect of ancestor; IEA electronic annotation; IMP mutant phenotype; ISO sequence orthology; ISS sequence or structural similarity

Genes annotated directly (4):
- Cert1 (ceramide transporter 1): involved in, IMP PMID:24642596; ISS; IBA; IEA; 1 more
- Plekha8 (pleckstrin homology domain containing A8): involved in, ISS; IBA; IEA
- Sgpp1 (sphingosine-1-phosphate phosphatase 1): involved in, ISS; IEA; ISO
- Vapa (vesicle-associated membrane protein, associated protein A): involved in, IEA; ISO

GO term: ER to Golgi ceramide transport
The directed movement of a ceramide from the endoplasmic reticulum (ER) to the Golgi. Ceramides are a class of lipid composed of sphingosine linked to a fatty acid.
Identifier: GO:0035621
Synonyms: endoplasmic reticulum to Golgi ceramide transport; ER to Golgi ceramide translocation; non-vesicular ceramide trafficking
Parent terms: is a intracellular lipid transport; is a ceramide transport
